microRNA set: homomeric SMAD protein complex (GO:0071142)
Species: Homo sapiens
Database: miEAA, GO Annotations indirect mature

microRNAs (90):
- hsa-miR-4757-5p
- hsa-let-7f-1-3p
- hsa-miR-548g-3p
- hsa-miR-125a-5p
- hsa-miR-324-5p
- hsa-miR-5702
- hsa-miR-374a-3p
- hsa-miR-2115-3p
- hsa-miR-186-5p
- hsa-miR-425-5p
- hsa-miR-323a-3p
- hsa-miR-18b-5p
- hsa-miR-122b-3p
- hsa-miR-26b-5p
- hsa-miR-205-5p
- hsa-miR-26a-5p
- hsa-miR-196a-3p
- hsa-miR-548av-3p
- hsa-miR-188-5p
- hsa-miR-4469
- hsa-let-7a-3p
- hsa-miR-181a-5p
- hsa-miR-624-3p
- hsa-miR-503-3p
- hsa-miR-1324
- hsa-miR-675-3p
- hsa-miR-484
- hsa-miR-128-3p
- hsa-miR-155-5p
- hsa-miR-495-5p
- hsa-miR-486-5p
- hsa-miR-200b-3p
- hsa-miR-1266-3p
- hsa-miR-212-3p
- hsa-miR-203a-3p
- hsa-miR-200a-3p
- hsa-miR-503-5p
- hsa-miR-106a-3p
- hsa-miR-505-3p
- hsa-miR-30b-5p
- hsa-miR-148a-3p
- hsa-miR-371a-5p
- hsa-miR-216b-5p
- hsa-miR-8485
- hsa-miR-2276-5p
- hsa-miR-146a-5p
- hsa-miR-4789-5p
- hsa-miR-6072
- hsa-let-7b-3p
- hsa-miR-944
- hsa-miR-4502
- hsa-miR-98-3p
- hsa-miR-5680
- hsa-miR-6892-3p
- hsa-miR-361-5p
- hsa-miR-362-3p
- hsa-miR-1185-2-3p
- hsa-miR-3117-3p
- hsa-miR-6744-3p
- hsa-miR-652-3p
- hsa-miR-7152-5p
- hsa-let-7f-2-3p
- hsa-miR-30d-5p
- hsa-miR-16-5p
- hsa-miR-15b-5p
- hsa-miR-1267
- hsa-miR-381-3p
- hsa-miR-3613-3p
- hsa-miR-145-5p
- hsa-miR-1185-1-3p
- hsa-let-7g-5p
- hsa-miR-329-3p
- hsa-miR-192-3p
- hsa-miR-132-3p
- hsa-miR-300
- hsa-miR-27a-3p
- hsa-miR-27b-3p
- hsa-miR-937-5p
- hsa-miR-642a-5p
- hsa-miR-4666a-3p
- hsa-miR-30a-5p
- hsa-miR-6501-5p
- hsa-miR-372-5p
- hsa-miR-21-3p
- hsa-miR-30c-5p
- hsa-miR-206
- hsa-miR-1228-3p
- hsa-miR-6891-3p
- hsa-miR-18a-5p
- hsa-miR-5089-3p
